phenanthrene-9,10-epoxide hydrolase activity
Rattus norvegicus, Gene Ontology annotations

Catalysis of the reaction: phenanthrene-9,10-oxide + H2O = trans-9,10-dihydrodiolphenanthrene.

Identifier: GO:0019119
Parent terms: is a phenanthrene-epoxide hydrolase activity
Aspect: molecular function
Evidence codes: ISO sequence orthology

Genes annotated directly (1):
- Akr7a2 (aldo-keto reductase family 7, member A2): enables, ISO
